Organism: Rattus norvegicus
Source: Rat Genome Database disease ontology annotations
Evidence codes: ISO sequence orthology; ISS sequence or structural similarity

Genes annotated directly (7):
- Abcb1a (ATP binding cassette subfamily B member 1A): susceptibility, ISO PMID:28453396
- Cxcl10 (C-X-C motif chemokine ligand 10): ISO PMID:18775023
- Cd86 (CD86 molecule): ISO PMID:23840845
- Tnf (tumor necrosis factor): ISO PMID:19860001
- Tcn2 (transcobalamin 2): ISO PMID:3574578
- Tslp (thymic stromal lymphopoietin): ISS from MouseDO
- Ifnl3 (interferon, lambda 3): severity, ISO PMID:24293567 | susceptibility, ISO PMID:24293567

Further genes annotated to more specific terms (2):
Fcgr3a, Aicda

Disease: cryoglobulinemia
A hypersensitivity reaction type IV disease that involves large amounts of cryoglobulins in the blood which become thick or gel-like in cold temperatures.
Identifier: DOID:2917
Synonyms: cryoglobulinemias; cryoimmunoglobulinaemia
Parent terms: is a hypersensitivity reaction type IV disease; is a vascular hemostatic disease; is a Paraproteinemias
Child terms with annotated genes: cryoglobulinemic vasculitis (2); Familial Mixed Cryoglobulinemia (1)
